Organism: Mus musculus
Source: Gene Ontology annotations
Aspect: biological process
Evidence codes: IBA biological aspect of ancestor; IEA electronic annotation; IMP mutant phenotype; ISO sequence orthology; ISS sequence or structural similarity

Genes annotated directly (9):
- Akt1 (Akt serine/threonine kinase 1): involved in, IEA; ISO
- C3 (complement component 3): involved in, IMP (occurs in microglial cell; occurs in dorsal lateral geniculate nucleus; occurs in post-embryonic organism) PMID:22632727
- C3ar1 (complement component 3a receptor 1): involved in, IBA; IEA; ISO
- C5ar1 (complement component 5a receptor 1): involved in, IBA; IEA; ISO
- Cr1l (complement C3b/C4b receptor 1 like): involved in, IEA
- Cr2 (complement receptor 2): involved in, IEA
- Gpld1 (glycosylphosphatidylinositol specific phospholipase D1): involved in, ISS; ISO
- Itgam (integrin alpha M): involved in, IMP (occurs in microglial cell; occurs in dorsal lateral geniculate nucleus; occurs in post-embryonic organism) PMID:22632727
- Rgcc (regulator of cell cycle): involved in, IBA; IEA; ISO

Genes annotated directly: involved in, IBA (10):
- Fpr3 (formyl peptide receptor 3)
- Cmklr1 (chemerin chemokine-like receptor 1)
- Fpr-rs6 (formyl peptide receptor, related sequence 6)
- Gpr33 (G protein-coupled receptor 33)
- Fpr1 (formyl peptide receptor 1)
- Fpr-rs7 (formyl peptide receptor, related sequence 7)
- Fpr2 (formyl peptide receptor 2)
- Fpr-rs4 (formyl peptide receptor, related sequence 4)
- C5ar2 (complement component 5a receptor 2)
- Fpr-rs3 (formyl peptide receptor, related sequence 3)

Further genes annotated to more specific terms (1):
- Blvra (biliverdin reductase A)

GO term: complement receptor mediated signaling pathway
The series of molecular signals generated as a consequence of a component of the complement pathway binding to a complement receptor. Such components include both whole complement proteins and fragments of complement proteins generated through the activity of the complement pathway.
Identifier: GO:0002430
Synonyms: complement receptor mediated signalling pathway
Parent terms: is a immune response-activating cell surface receptor signaling pathway
Child terms with annotated genes: complement component C5a signaling pathway (4)
